Gene list: PMC3958134-tx400402j Si 004.xlsx-PS down-Unnamed 8
Species: Homo sapiens
Database: Enrichr library Rummagene signatures
Study: PMC3958134
Set type: gene sets mined from supplementary tables of open-access papers
Resource: https://rummagene.com/

Labelled down (299):
ABCA5, ACRBP, ACTC1, ACTN3, ADAMTS20, ADSS2, AGBL3, AJUBA, ALG10, ALG10B, ANK2, ANKRD6, AP5M1, AR, ARAP2, ARGLU1, ARHGAP5, ARHGEF4, ARHGEF40, ARID2, ARMCX4, ARNT2, ASTN1, ATOH7, AXL,
BAZ2B, BCL2L11, BPTF, C1QTNF12, C2CD2, CA11, CA14, CADM4, CADPS, CALD1, CAND1, CAPS2, CASD1, CBX5, CCAR1, CCDC136, CCNT2, CD47, CDK19, CENPV, CEP68, CERK, CFAP91, CHI3L1, CLEC18A,
CLEC18B, CLEC18C, CLTRN, CNOT3, CNOT4, CNTNAP2, CNTNAP3, CNTNAP3B, CNTNAP3C, COLGALT2, CPSF6, CREBRF, CREBZF, CSTF2T, CTPS2, CUL3, CWC22, CYP26A1, CYP4V2, CYTH2, DCUN1D4, DDX17, DENND1B, DHRSX, DHX57,
DIPK1C, DKK1, DMAC2L, DMRT3, DNAJC18, DNALI1, DPP7, DPYSL3, DST, DUSP4, EEF1A1, EEF1A1P5, EFHC1, EFS, EGF, EGLN3, EID2B, EMX2, EPC1, EPHA4, EPM2AIP1, EXT1, FAM124A, FAM174B, FAM219B,
FARP1, FBN1, FBXL3, FEZ1, FHOD3, FJX1, FSBP, FSD1L, FST, FUBP1, FXR1, FZD3, GALNT10, GARIN1B, GCNT1, GIT2, GNRH1, GOLGA1, GOSR2, GPC6, GPR27, GPX7, GRP, GTF2IRD2, GTF2IRD2B,
HEPH, HNRNPR, HNRNPU, IL1RAPL1, ILDR2, IST1, KANSL1L, KCNB1, KCNK10, KCNT2, KIAA1958, KIF13A, KMT2A, KMT5B, LGI1, LMO1, LPAR1, LPAR4, LRATD2, LRRC34, LRRC8B, LUC7L, MACROH2A1, MAP2K6, MEX3B,
MFAP3L, MFNG, MID1, MIER3, MRTFB, MSI2, MSL1, MSL3, MTBP, MTHFD2L, NAA38, NAALAD2, NAV1, NCAN, NF1, NKAIN4, NLGN1, NOS2, NOVA1, NPR2, NPY2R, NRDE2, NSD2, NUMA1, ODAD2,
P2RX4, PAMR1, PAPLN, PARP8, PBLD, PCDH17, PCDH18, PCDHB6, PCMTD1, PDCD4, PDLIM7, PGAP1, PHIP, PHYHD1, PLPP5, PMS1, PNISR, POU4F1, PPOX, PPP1R17, PPP1R3E, PPP1R9A, PROK2, PRUNE2, PTK2,
PURG, RAD52, RAP1GDS1, RASA2, RBBP4, RBBP6, RBM15, RBM33, RDM1, RFFL, RFX3, RFX4, RIMKLB, RNF130, RPAIN, RPL37, RSKR, RTN1, RUFY2, RYR3, SCAF11, SCARA3, SCCPDH, SDK2, SETD5,
SGCB, SHISAL1, SLC25A21, SLC25A29, SLC6A16, SLC9B2, SORCS2, SOX11, SOX2, SOX3, SP5, SPAG9, SPON1, SPON2, SSBP1, ST7L, ST8SIA2, STAU2, STK32A, STK38, SYT11, SYTL2, TARDBP, TCERG1, TCIM,
THAP2, TIGD4, TLK1, TLK2, TMEM218, TMEM267, TMX3, TPBG, TRA2A, TRERF1, TRIM8, TRPM8, TSC22D1, TSPAN11, TSPOAP1, TTC23, TTC23L, TXNDC15, UBE3D, UNC5D, UQCC1, VAMP1, VSNL1, WDFY1, WTAP,
XPO1, YLPM1, YPEL1, ZBTB10, ZBTB16, ZBTB26, ZBTB35, ZC3H12C, ZEB1, ZFP14, ZFYVE16, ZKSCAN3, ZKSCAN4, ZMAT1, ZMYM2, ZMYND11, ZNF148, ZNF207, ZNF219, ZNF397, ZNF451, ZNF521, ZNF827, ZNF880
